Organism: Mus musculus
Source: miRecords validated targets

Validated targets (5):
- Gmnn (geminin): PMID 21418558
- Ccne2 (cyclin E2): PMID 21418558
- Sirt1 (sirtuin 1): PMID 21418558
- Met (met proto-oncogene, receptor tyrosine kinase): PMID 21418558
- E2f5 (E2F transcription factor 5): PMID 19056356

microRNA: mmu-miR-449a
